Organism: Caenorhabditis elegans
Source: WormBase anatomy annotations

Genes expressed here (45):
- aat-1 (Large neutral amino acids transporter small subunit 1): WBPaper00060013
- acr-15 (Acetylcholine receptor subunit alpha-type acr-15): WBPaper00028761
- add-1 (Adducin-related protein 1;Class II aldolase/adducin N-terminal domain-containing protein): WBPaper00040733
- alh-9 (Putative aldehyde dehydrogenase family 7 member A1 homolog): WBPaper00064696
- cam-1 (Tyrosine-protein kinase receptor cam-1): WBPaper00003851
- cex-1 (Calexcitin-1): WBPaper00033064; WBPaper00046333 | enriched, WBPaper00061340
- che-7 (Innexin): WBPaper00034741
- ckr-1 (G-protein coupled receptors family 1 profile domain-containing protein): WBPaper00062494
- crh-1 (CREB homolog crh-1): WBPaper00057205
- dop-1 (Dopamine receptor 1): uncertain, WBPaper00006389
- eat-4 (Major facilitator superfamily (MFS) profile domain-containing protein;putative vesicular glutamate transporter eat-4): WBPaper00044482; WBPaper00060815 | enriched, WBPaper00061340
- efn-2 (Ephrin RBD domain-containing protein): WBPaper00044067 | enriched, WBPaper00061340
- flp-18 (SVPGVLRF-amide 3): WBPaper00006174; WBPaper00024197; WBPaper00060815; 1 more | enriched, WBPaper00061340
- flp-7 (TPMQRSSMVRF-amide 2): WBPaper00060815 | enriched, WBPaper00061340
- frpr-18 (FMRFamide peptide receptor frpr-18): WBPaper00050063
- gcy-13 (Receptor-type guanylate cyclase gcy-13): WBPaper00027174; WBPaper00060815
- glc-3 (Ig-like domain-containing protein): WBPaper00060815
- glr-1 (Glutamate receptor 1): WBPaper00004567; WBPaper00002308; WBPaper00060815 | enriched, WBPaper00061340
- glr-4 (GLutamate Receptor family (AMPA)): WBPaper00004567; WBPaper00060815
- glr-5 (GLutamate Receptor family (AMPA)): WBPaper00004567 | enriched, WBPaper00061340
- goa-1 (Guanine nucleotide-binding protein G(o) subunit alpha): WBPaper00002141
- got-1.2 (Aspartate aminotransferase, cytoplasmic): WBPaper00054184
- hst-2 (Heparan sulfate 2-O-sulfotransferase hst-2): WBPaper00049369
- hst-6 (Heparan-sulfate 6-O-sulfotransferase): WBPaper00049369
- lin-41 (Protein lin-41): WBPaper00061922
- lite-1 (High-energy light unresponsive protein 1): WBPaper00046411
- magi-1 (Guanylate kinase;Membrane-associated guanylate kinase, WW and PDZ domain-containing protein 2;PDZ domain-containing protein): WBPaper00034656
- mgl-2 (G-protein coupled receptors family 3 profile domain-containing protein): WBPaper00056619
- mod-1 (Serotonin-gated chloride channel mod-1): WBPaper00040967
- ncr-1 (NPC intracellular cholesterol transporter 1 homolog 1): WBPaper00024550
- nkat-1 (Aminotransferase class I/classII large domain-containing protein): WBPaper00046333 | uncertain, WBPaper00046333
- nlp-18 (Neuropeptide-Like Protein): WBPaper00062494
- nmr-1 (LITAF domain-containing protein): WBPaper00004567; WBPaper00004836; WBPaper00060815
- nmr-2 (Ionotropic glutamate receptor C-terminal domain-containing protein;PBPe domain-containing protein): WBPaper00004567 | enriched, WBPaper00061340
- ocr-2 (Ion transport domain-containing protein): WBPaper00060815
- pdf-2 (Pigment dispersing factor homolog pdf-2): WBPaper00035124
- rig-6 (Contactin rig-6): WBPaper00033047
- syg-1 (Ig-like domain-containing protein;Synaptogenesis protein syg-1): WBPaper00033047 | enriched, WBPaper00061340
- syg-2 (Nephrin;Synaptogenesis protein syg-2): WBPaper00033047
- tax-6 (Serine/threonine-protein phosphatase 2B catalytic subunit): WBPaper00005148 | enriched, WBPaper00061340
- tdc-1 (Tyrosine decarboxylase): WBPaper00025096; WBPaper00046333 | enriched, WBPaper00061340
- ubr-1 (E3 ubiquitin-protein ligase ubr-1): WBPaper00054184
- unc-47 (Vesicular GABA transporter): uncertain, WBPaper00050266
- unc-8 (Degenerin unc-8): WBPaper00060815
- zag-1 (Zinc finger E-box-binding homeobox protein zag-1): WBPaper00055360; WBPaper00060123

Genes expressed here: WBPaper00060123 (10):
ceh-100, ceh-74, ceh-21, ceh-41, ceh-39, ceh-82, ceh-58, ceh-30, ceh-38, ceh-88

Genes expressed here: WBPaper00060123 | enriched, WBPaper00061340 (6):
- zfh-2 (Zinc Finger and Homeobox;Zinc finger homeobox protein 4;Zinc finger protein)
- ceh-44 (Homeobox protein cut-like ceh-44)
- ceh-48 (One cut domain family member)
- ceh-27 (Homeobox domain-containing protein)
- ceh-89 (Homeodomain-only protein)
- lin-11 (Protein lin-11)

Genes expressed here: enriched, WBPaper00061340 (282):
abts-1 B0511.11 apl-1 sto-4 M60.6 zig-8 unc-53 rga-8 F32D1.3 pdf-1 K01C8.2 npr-23 rabi-1 C56G2.4 acr-12 C40H1.2 hot-8 ZK813.4 fbxa-42 ZK470.1 C56G2.5 oct-1 F36D4.4 C14A11.6 sol-1
nssp-60 K02E10.5 nlp-8 F54E4.3 glb-29 nssp-82 ubh-2 D1079.1 lron-13 lin-10 tpan-1 lap-2 F59B8.1 lfi-1 fmi-1 F10E7.9 W05E10.2 F46G11.4 trp-1 ctbp-1 B0034.1 flp-28 C54D10.5 gpa-7 stg-1
unc-80 unc-1 lgc-58 F23C8.13 gcy-28 T04A8.18 R07B1.11 cla-1 F53A2.1 Y106G6G.2 C36B7.3 sod-5 ZC21.10 K10G9.2 R07A4.2 T19D12.6 AH9.6 Y6B3B.7 his-41 C05D12.7 Y57G11C.22 Y60A9.3 tbc-8 ZC443.4 magu-3
egl-21 cpn-1 sol-2 nlp-21 his-37 drn-1 K08E7.6 clp-1 ckr-2 rimb-1 C18D1.2 agr-1 egl-3 ZK863.8 C06G4.6 F07A5.4 sad-1 Y9C12A.1 lgc-31 frm-3 ftt-2 F18E9.1 C31H5.5 slc-17.1 max-1
flp-12 mig-1 spi-2 W05H12.1 syd-1 nssp-84 nlp-40 ZC443.2 slc-17.2 ser-5 ace-3 ubh-1 unc-10 F52B10.3 mpz-1 ccdc-149 cank-26 mps-2 par-5 twk-35 Y34D9A.8 fbxl-5 lurp-1 gpr-158 mob-3
F58H10.1 gfrl-1 oig-4 Y51H4A.1 hic-1 lron-11 calf-1 F28A10.4 K02F2.5 F23H12.7 hpo-30 fox-1 sto-2 srw-60 pkc-2 C01G5.25 rga-9 C34D1.4 npr-13 sto-5 odr-2 H35B03.1 snt-1 qui-1 T28D6.4
dmd-5 tbc-18 ric-3 spig-12 nlp-11 F28E10.1 VM106R.1 lin-2 F29A7.4 C17H12.10 jip-1 sfxn-2 gnrr-4 C13F10.1 gpc-2 jnk-1 trak-1 lrch-1 C29H12.6 egl-13 cal-2 Y61A9LA.7 unc-76 pghm-1 F59A7.5
inx-19 nlp-13 B0511.2 unc-41 pgal-1 ttbk-8.1 F38B2.4 nlp-67 rep-1 dma-1 ida-1 ser-3 sbt-1 unc-57 C54G4.5 cdka-1 rig-5 his-35 B0198.3 snf-1 T22B7.7 cnd-1 C16E9.2 aipr-1 F53B7.4
pde-4 ric-19 pes-2.2 unc-14 Y73F8A.5 pod-1 C09E7.10 F38B6.6 rcan-1 toca-1 rab-37 Y54E10BL.3 F32D8.15 C50D2.2 acr-6 tsp-14 tbc-7 ric-4 pdfr-1 tftc-3 dop-2 F59A7.14 F13E9.11 igcm-4 aex-3
F36D4.1 tmem-132 R02E12.5 E02A10.3 flp-5 lgc-40 moc-2 F36H1.11 glb-3 F39B2.3 K10C8.4 dgk-1 lst-5 T06F4.1 F54C1.6 cmk-1 nssp-33 rab-19 nlp-48 acp-1 madd-4 ncs-1 F36H1.3 nssp-64 M03C11.1
C01H6.3 R12B2.8 jkk-1 bug-1 lron-3 srh-184 R12G8.1 acr-3 madd-2 ace-4 atln-2 marc-4 nlf-1 H10D18.1 unc-104 ptp-3 F45E1.1 C14A11.5 hst-3.2 cat-1 C38C3.4 F09E10.7 unc-77 gar-2 F25F8.1
bkip-1 ser-4 rab-3 del-4 octr-1 casy-1 F22B5.4

Structure: RIMR
Ring motor neuron
Identifier: WBbt:0005053
Parent terms: is a lateral ganglion right neuron; is a RIM; is a head neuron
